# Nectary

Organism: Homo sapiens
Source: Enrichr library Jensen TISSUES
Set type: genes or proteins expressed in a tissue or cell type
Resource: http://tissues.jensenlab.org/

Genes (9):
PCSK1, ISYNA1, PCSK2, CELF3, ACO2, UGDH, IREB2, MT-TD, PYDC1
